Organism: Rattus norvegicus
Source: Alliance of Genome Resources disease annotations
Evidence codes: IEA electronic annotation

Associated genes (1):
- Gfap (glial fibrillary acidic protein): implicated via orthology, IEA based on GFAP (Hsa), Gfap (Mmu)

Disease: Alexander disease
A leukodystrophy that is characterized by the destruction of white matter and the formation of Rosenthal fibers consisting of abnormal clumps of protein that accumulate in astrocytes.
Identifier: DOID:4252
Synonyms: Alexander's disease; Alexanders disease; Alexanders Leukodystrophy; ALXDRD; Demyelinogenic Leukodystrophy; dysmyelinogenic leukodystrophy
Parent terms: is a autosomal dominant disease; is a leukodystrophy; is a Nervous System Heredodegenerative Disorders
